Organism: Homo sapiens
Source: Harmonizome dataset Pathway Commons Protein-Protein Interactions
Set type: interacting protein
Association: protein-protein associations from low-throughput or high-throughput protein-protein interaction data
Measurement: association by data aggregation

Genes (16):
- ADAM10 (ADAM metallopeptidase domain 10)
- EPHA1 (EPH receptor A1)
- EPHA10 (EPH receptor A10)
- EPHA2 (EPH receptor A2)
- EPHA3 (EPH receptor A3)
- EPHA4 (EPH receptor A4)
- EPHA5 (EPH receptor A5)
- EPHA6 (EPH receptor A6)
- EPHA7 (EPH receptor A7)
- EPHA8 (EPH receptor A8)
- MAP2K4 (mitogen-activated protein kinase kinase 4)
- NGEF (neuronal guanine nucleotide exchange factor)
- RAC1 (Rac family small GTPase 1)
- RHOA (ras homolog family member A)
- VAV2 (vav guanine nucleotide exchange factor 2)
- VAV3 (vav guanine nucleotide exchange factor 3)

Gene list: EFNA4
ephrin-A4. This gene encodes a member of the ephrin (EPH) family. The ephrins and EPH-related receptors comprise the largest subfamily of receptor protein-tyrosine kinases and have been implicated in mediating developmental events, especially in the nervous system and in erythropoiesis. Based on their structures and sequence relationships, ephrins are divided into the ephrin-A (EFNA) class, which are anchored to the membrane by a glycosylphosphatidylinositol linkage, and the ephrin-B (EFNB) class, which are transmembrane proteins. This gene encodes an EFNA class ephrin. Three transcript variants that encode distinct proteins have been identified. [provided by RefSeq, Jul 2008] (NCBI Entrez Gene Database, 1945)
Link: http://www.ncbi.nlm.nih.gov/gene/1945
